HPO Gene-Disease Associations
Organism: Homo sapiens
Source: Harmonizome
Phenotype-causing gene mutations of human phenotypes from disease knowledgebases

CHRNG (neck pterygia; Pterygia affecting the neck. (Human Phenotype Ontology, HP_0009759))
CHSY1, CREBBP (talon cusp; Talon cusp is an accessory cusp located near the cingulum (the portion of the lingual or palatal aspect of the tooth that forms a convex protuberance at the cervical third of the anatomic crown). (Human Phenotype Ontology, HP_0011087))
BFSP1, OCRL (cortical cataract; A cataract which affects the layer of the lens surrounding the nucleus, i.e., the lens cortex. It is identified by its unique wedge or spoke appearance. (Human Phenotype Ontology, HP_0100019))
EYA1, PAX2, RBM8A, SALL4, STRA6 (renal malrotation; An abnormality of the normal developmental rotation of the kidney leading to an abnormal orientation of the kidney. (Human Phenotype Ontology, HP_0004712))
LRP2 (infra-orbital crease; Skin crease extending from below the inner canthus laterally along the malar process of the maxilla and zygoma. (Human Phenotype Ontology, HP_0100876))
IHH (proportionate shortening of all digits)
SCN9A (mandibular pain; An unpleasant sensation characterized by physical discomfort (such as pricking, throbbing, or aching) localized to the mandible. (Human Phenotype Ontology, HP_0200025))
HNF1A (hepatocellular adenoma; A benign epithelial neoplasm arising from the hepatocytes. Grossly, it appears as a soft, round mass which often contains areas of hemorrhage and necrosis. Morphologically, the neoplastic cells resemble normal hepatocytes and form plates separated by sinusoids. Most patients have a history of contraceptive or anabolic steroids use. (Experimental Factor Ontology, EFO_0000762))
DIAPH3, OTOF (absence of acoustic reflex; Absence of the acoustic reflex, an involuntary contraction of the stapedius muscle that occurs in response to high-intensity sound stimuli. (Human Phenotype Ontology, HP_0008529))
AHDC1, DOCK6, GRM1, OPHN1, ZSWIM6 (retrocerebellar cyst)
ACTG2, AQP2, AVPR2 (megacystis; Dilatation of the bladder postnatally. (Human Phenotype Ontology, HP_0000021))
COL2A1, FGFR3, RPS6KA3 (lumbar kyphosis; Over curvature of the lumbar region. (Human Phenotype Ontology, HP_0008454))
UPB1 (bladder exstrophy; Eversion of the posterior bladder wall through the congenitally absent lower anterior abdominal wall and anterior bladder wall (Human Phenotype Ontology, HP_0002836))
GJA1, MTAP, TBCE (patchy osteosclerosis; Patchy (irregular) increase in bone density. This can take on many forms depending on severity and distribution as can be seen on x-rays. (Human Phenotype Ontology, HP_0005686))
MMP2 (widened metacarpal shaft)
TRPS1 (coxa magna; Widening of the femoral head and neck. (Human Phenotype Ontology, HP_0003279))
SHOX (shortening of the tibia)
PLP1 (reduction of oligodendroglia)
BMP4, PAX2, PTCH1, PTCH2, SUFU (orbital cyst)
ACADVL, CPT2 (nonketotic hypoglycemia)
COL7A1 (spontaneous esophageal perforation; The occurrence of the full-thickness tear (perforation) of the wall of the esophagus. (Human Phenotype Ontology, HP_0005203))
CACNA1C, CACNB2, KCNH2, KCNJ2, KCNQ1 (shortened qt interval; Decreased time between the start of the Q wave and the end of the T wave as measured by the electrocardiogram (EKG). (Human Phenotype Ontology, HP_0012232))
ADAMTS10, DDR2, FBN1, FGFR1, NPR2 (broad metacarpals; Abnormally broad metacarpal bones. (Human Phenotype Ontology, HP_0001230))
CHST14, FGFR2, LRP5, RECQL4, TWIST1 (flat forehead; A forehead with abnormal flatness. (Human Phenotype Ontology, HP_0004425))
F10, F2, PMM2, PRF1 (prolonged prothrombin time; Increased time to coagulation in the prothrombin time test, which is a measure of the extrinsic pathway of coagulation. (Human Phenotype Ontology, HP_0008151))
TP63, UPB1 (exstrophy; Eversion of a hollow organ and exposure, inside out, and protruded through the abdominal wall. (Human Phenotype Ontology, HP_0100548))
GLB1, GNS, HGSNAT, NAGLU, SGSH, SOST (thickened ribs; Increased thickness (diameter) of ribs. (Human Phenotype Ontology, HP_0000900))
FAM111A (transient hypophosphatemia)
BCOR (fused teeth; The union of two separately developing tooth germs typically leading to one less tooth than normal in the affected dental arch. (Human Phenotype Ontology, HP_0011090))
FBLN5 (choroidal neovascularization of the macula; Choroidal neovascularization (CNV) is the creation of new blood vessels in the choroid layer of the eye. (Human Phenotype Ontology, HP_0011506))
